extracellular matrix assembly
Rattus norvegicus, Gene Ontology annotations

The aggregation, arrangement and bonding together of the extracellular matrix.

Identifier: GO:0085029
Parent terms: is a cellular component assembly; is a extracellular matrix organization
Child terms with annotated genes: vitelline membrane formation (1); elastic fiber assembly (13); basement membrane assembly (8)
Aspect: biological process
Evidence codes: IBA biological aspect of ancestor; IEA electronic annotation; IEP expression pattern; ISO sequence orthology; ISS sequence or structural similarity

Genes annotated directly (11):
- Tgfb1 (transforming growth factor, beta 1): involved in, ISS; IEA; ISO
- Has1 (hyaluronan synthase 1): involved in, ISO
- Dag1 (dystroglycan 1): involved in, IEA; ISO
- Eln (elastin): involved in, ISO
- Has2 (hyaluronan synthase 2): involved in, ISS; IBA; IEA; ISO
- Qsox2 (quiescin sulfhydryl oxidase 2): involved in, IBA
- Gas6 (growth arrest specific 6): involved in, IEP PMID:18374201
- Qsox1 (quiescin sulfhydryl oxidase 1): involved in, IBA; IEA; ISO
- Gpm6b (glycoprotein m6b): involved in, ISS; ISO
- Prickle1 (prickle planar cell polarity protein 1): involved in, ISO
- Has3 (hyaluronan synthase 3): involved in, IBA; ISO

Genes annotated directly: acts upstream of or within, ISO (5):
- Col1a2 (collagen type I alpha 2 chain)
- Col6a1 (collagen type VI alpha 1 chain)
- Fkbp10 (FKBP prolyl isomerase 10)
- Hapln2 (hyaluronan and proteoglycan link protein 2)
- Smpd3 (sphingomyelin phosphodiesterase 3)

Further genes annotated to more specific terms (21):
- Fbn1 (fibrillin 1)
- Megf9 (multiple EGF-like-domains 9)
- Lamb3 (laminin subunit beta 3)
- Efemp2 (EGF-like fibulin extracellular matrix protein 2)
- Lamb2 (laminin subunit beta 2)
- Atp7a (ATPase copper transporting alpha)
- Ltbp4 (latent transforming growth factor beta binding protein 4)
- Col3a1 (collagen type III alpha 1 chain)
- Fbln5 (fibulin 5)
- Lox (lysyl oxidase)
- Thsd4 (thrombospondin type 1 domain containing 4)
- Plod3 (procollagen-lysine, 2-oxoglutarate 5-dioxygenase 3)
- Ramp2 (receptor activity modifying protein 2)
- Ihh (Indian hedgehog signaling molecule)
- Myh11 (myosin heavy chain 11)
- Lamb1 (laminin subunit beta 1)
- Tnxb (tenascin XB)
- Mfap4 (microfibril associated protein 4)
- Emilin1 (elastin microfibril interfacer 1)
- Ntn4 (netrin 4)
- Pxdn (peroxidasin)
